GO term: cellular response to oleic acid
Species: Homo sapiens
Database: Gene Ontology annotations
Description: Any process that results in a change in state or activity of a cell (in terms of movement, secretion, enzyme production, gene expression, etc.) as a result of an oleic acid stimulus.
Identifier: GO:0071400
Synonyms: cellular response to oleate
Parent terms: is a response to oleic acid; is a cellular response to fatty acid
Aspect: biological process
Evidence codes: IEA electronic annotation; ISS sequence or structural similarity

Genes annotated directly (3):
- ASS1 (argininosuccinate synthase 1): involved in, IEA
- CPS1 (carbamoyl-phosphate synthase 1): involved in, IEA
- DGAT2 (diacylglycerol O-acyltransferase 2): involved in, ISS; IEA
